Organism: Homo sapiens
Source: ChEA3 tissue library, other lower GI
Content: genes co-expressed with the factor in samples of this tissue

Co-expressed genes (300):
TAS2R20, CTD-2623N2.3, FGFR1OP2, AC008914.1, TRIM60P18, EFCAB7, RP11-611L7.2, MBLAC2, BNIP3P17, CATSPERE, ZDHHC17, BBS10, RP3-468K18.6, FAM76B, SYCP2, TIGD7, SFPQ, GOPC, C18orf54, NFYB, AACSP1, RP13-210D15.8, TTC14, RP11-724O16.1, SYNCRIP,
ZNF354C, RNF146, ZBTB6, ZFP2, ATG4C, TRUB1, CCDC82, ZBTB26, CTD-2561J22.2, FOXD4L5, TAF1A, RP11-526D8.11, ZNF680, TRMT13, CCNJ, ZNF726, GTF2A1, BMI1, GNPDA2, VN1R83P, OSTCP1, PDE6C, ZNF117, EIF3EP1, POLI,
SRSF10, IFT80, AC007000.10, RP11-562I5.1, LRRC70, YWHAZP4, CEP85L, SLC25A36, ZNF878, DCAF17, DPY19L2P1, ZBED8, TIA1, CGGBP1, GOLT1B, NOXRED1, ZNF107, TMEM167A, PARPBP, RP11-517P14.7, TUBE1, AC069282.6, ZNF732, ZNF670, PURB,
RP11-397J20.1, PURG, BIVM, TMEM263, RP11-478C6.6, QKI, RFXAP, RP4-800G7.3, RP11-255H23.5, BCLAF1, ZNF572, CBFB, CYYR1, NXT2, RP11-258C19.4, MTX3, EPM2AIP1, CALM2P2, ZNF181, ETAA1, RP11-678L1.1, RP3-382I10.7, ZBTB33, SPCS3, CTD-2062F14.2,
SPATA2P1, WDR35, RPE, CNTNAP3P1, ARL14EP, ZNF300, TAF5, FANCL, PCNP, ZRANB2, CHIC1, RP11-382D8.3, DIMT1, SEPTIN14, SUV39H2, BORA, SMIM17, RP11-562I5.2, DSCC1, DDX6, TRAPPC13, MSANTD3-TMEFF1, RP11-458F8.1, GTF2H2C_2, PHF6,
SLC22A16, RP11-210N13.1, RP1-7G5.5, ZNF730, NHS, RP11-110I1.5, RP11-242D8.2, GOLGA8J, RANP4, CBR4, ZFP1, G2E3, B3GALNT1, ZFP69, DCD, NAP1L1, ZNF449, POT1, ELOCP19, ZNF326, ALG6, RP11-797H7.1, TMEM123, TLCD4-RWDD3, AC008746.5,
VPS26A, ZNF25, SLC68A2P, SPIN3, PMS1, ZNF214, PCDHB12, TAS2R14, SMC6, RP11-814E24.3, PMP2, UBE2Q2, LRRC39, MSANTD2, YAP1, TRPC1, TGDS, SMARCAD1, BMS1P16, DPY19L2, ZNF443, XPO1, RP11-686D22.3, RP11-573M3.3, RP11-1365D11.1,
CUL5, ZNF770, CTC-493P15.2, ZFYVE16, CHORDC1, ZNF84, ERI1, BNIP3P39, ZNF92, ZMYM1, AC087350.1, IPO7, RBAK, VN1R81P, RP11-64D22.1, IMPACT, ZNF624, CPSF6, THOC1, FBXO11, SET, RBM45, CTAGE7P, ERGIC2, HNRNPH1,
RANBP6, MANEA, SGPP1, TRNT1, FAM199X, PCDHB4, FMR1, RP11-30L15.4, RP11-586E1.1, NAP1L3, AP1S2, U2SURP, FAM13B, NUDT21, SMIM13, RP11-390G14.1, TEX30, RAD23B, MICU3, RCHY1, RP11-488L18.4, WDR5B, TRAPPC6B, EIF4EP1, PPWD1,
ZFP69B, HECTD2, ERVFRD-3, GLMN, IGIP, ZNF253, RBM26, RFX3, JRKL, ARL6, PTGES3P2, ABCA11P, HAUS6, MYSM1, RP11-474D14.2, KIAA1586, APPL1, UFM1, LZTFL1, DPY19L2P4, VAMP4, BNIP3P26, SAR1A, CARNMT1, POLR2KP1,
NAA16, ORMDL1, DCUN1D4, GPR180, RP11-326C3.16, GXYLT1, PPP2R5E, NR2C1, SIKE1, INSL4, SOCS4, TRIM23, USP1, LYSMD3, CTA-246H3.11, ACSBG2, PTAR1, POGLUT1, NEDD1, RNF138, GLYAT, PPP6C, SLC25A40, ZHX1, PRPF40A,
DUS4L, FAR1, CDC7, RCBTB2, PARP11, COPS2, UBE2FP3, TSLIG3B, MAK16, AC079753.4, ZNF182, MSTN, EMC2, STAM2, FAM8A1, BCAS2, ARL13A, EIF1AX, NAALAD2, ZNF441, ZNF816-ZNF321P, ZNF354A, GOLGA8CP, MTND6P21, SCOC

Transcription factor: ZNF781 (zinc finger protein 781 (pseudogene))
